Metaplastic Carcinoma Of Breast
Homo sapiens, Harmonizome dataset DisGeNET Gene-Disease Associations

Link: https://www.disgenet.org/browser/0/1/0/C1334708
Set type: disease
Association: gene-disease associations curated from genetic association studies
Measurement: genetic association by data aggregation from genome-wide association and other genetic association studies

Genes (31):
ABCB1, AKT1, AR, BRCA1, BRCA2, CCN3, CCN6, CD274, CD34, CDK4, DCN, EGFR, EP300, ERBB2, FBN1, IMP3, LMNA, MDM2, MED12, MET, NF1, NR3C1, PIK3CA, PIK3CB, PIK3CD,
PIK3CG, PLXNA1, PRRX2, RPL10, SEPTIN6, TP53
